Organism: Homo sapiens
Source: Gene Ontology annotations
Aspect: biological process
Evidence codes: IDA direct assay; IEA electronic annotation; IGI genetic interaction; IMP mutant phenotype; ISS sequence or structural similarity; NAS non-traceable author statement

Genes annotated directly (13):
- ADAM8 (ADAM metallopeptidase domain 8): involved in, NAS PMID:17548643
- ANGPTL8 (angiopoietin like 8): acts upstream of or within, IDA PMID:23150577
- ASTL (astacin like metalloendopeptidase): involved in, IEA; ISS PMID:22472438
- BAG2 (BAG cochaperone 2): involved in, IMP (has input CFTR) PMID:16207813
- CCBE1 (collagen and calcium binding EGF domains 1): involved in, IDA (has input UniProtKB:P97953) PMID:24552833
- GSK3B (glycogen synthase kinase 3 beta): involved in, IEA
- MMP14 (matrix metallopeptidase 14): involved in, IEA
- NKD2 (NKD inhibitor of Wnt signaling pathway 2): involved in, IDA (has input TGFA) PMID:15064403
- NLRC4 (NLR family CARD domain containing 4): involved in, IGI with UniProtKB:P10749, CASP1 (part of positive regulation of interleukin-1 beta production; has input CASP1) PMID:15882992
- RHBDD1 (rhomboid domain containing 1): involved in, ISS; IEA
- SUFU (SUFU negative regulator of hedgehog signaling): involved in, IEA
- TNP1 (transition protein 1): involved in, ISS
- TNP2 (transition protein 2): involved in, ISS

Complexes and other annotated entities (1):
- Amyloid-beta protein 42 oligomeric complex: involved in, IGI with UniProtKB:P04925 (has input APP; positively regulates amyloid-beta formation) PMID:23386614

Further genes annotated to more specific terms (13):
- S100A10 (S100 calcium binding protein A10)
- MYH9 (myosin heavy chain 9)
- MELTF (melanotransferrin)
- HPSE (heparanase)
- KLKB1 (kallikrein B1)
- ENO1 (enolase 1)
- HPN (hepsin)
- F12 (coagulation factor XII)
- ANXA2 (annexin A2)
- PLGRKT (plasminogen receptor with a C-terminal lysine)
- GSN (gelsolin)
- ANXA2P2 (annexin A2 pseudogene 2)
- CLEC3B (C-type lectin domain family 3 member B)

GO term: positive regulation of protein processing
Any process that increases the rate, frequency or extent of protein maturation by peptide bond cleavage.
Identifier: GO:0010954
Synonyms: positive regulation of protein maturation by peptide bond cleavage
Parent terms: is a positive regulation of proteolysis; is a regulation of protein processing; is a positive regulation of protein maturation
Regulates: positively regulates protein processing
Child terms with annotated genes: Factor XII activation (3); positive regulation of plasminogen activation (9); positive regulation of protein processing in phagocytic vesicle (2)
